Organism: Homo sapiens
Source: Harmonizome dataset InterPro Predicted Protein Domain Annotations
Set type: protein domain
Association: protein-protein domain associations by sequence similarity to domain signatures
Measurement: association by computational motif search

Genes (9):
- XKR5 (XK related 5)
- XKRX (XK related X-linked)
- XKR9 (XK related 9)
- XKR6 (XK related 6)
- XK (X-linked Kx blood group antigen, Kell and VPS13A binding protein)
- XKR7 (XK related 7)
- XKR8 (XK related 8)
- XKR4 (XK related 4)
- XKR3 (XK related 3)

Set: Transport protein XK
Link: https://www.ebi.ac.uk/interpro/entry/IPR018629
